Organism: Mus musculus
Source: Alliance of Genome Resources curated wild-type expression
Aspect: anatomical structure

Genes expressed here (45):
- Amh (anti-Mullerian hormone): (TS28, RNA in situ) PMID:1782869; (TS28, immunohistochemistry) PMID:23769843; 1 more
- Birc5 (baculoviral IAP repeat-containing 5): (TS28, RNA in situ) PMID:9990045
- Ccm2 (cerebral cavernous malformation 2): (TS28, immunohistochemistry) PMID:26386873
- Cd2ap (CD2-associated protein): (TS28, immunohistochemistry) PMID:18177421
- Cdkn1b (cyclin dependent kinase inhibitor 1B): (TS28, immunohistochemistry) PMID:11218061
- Cnih1 (cornichon family AMPA receptor auxiliary protein 1): (TS28, RNA in situ) PMID:10022955
- Dtl (denticleless E3 ubiquitin protein ligase): (TS28, RT-PCR) PMID:28818995
- Exosc1 (exosome component 1): (TS28, immunohistochemistry) PMID:37940010
- Folr1 (folate receptor alpha): (TS28, immunohistochemistry) PMID:27122634
- Folr2 (folate receptor beta): (TS28, immunohistochemistry) PMID:27122634
- Foxl2 (forkhead box L2): (TS27, immunohistochemistry) PMID:21385577; (TS27, immunohistochemistry) PMID:23769843; 4 more
- Foxo3 (forkhead box O3): (TS27, immunohistochemistry) PMID:33351795
- Fstl1 (follistatin-like 1): (TS28, RNA in situ) PMID:17129766
- Gata4 (GATA binding protein 4): (TS28, RNA in situ) PMID:9231805; (TS28, immunohistochemistry) PMID:9636081; 2 more
- Gata6 (GATA binding protein 6): (TS28, RNA in situ) PMID:9231805; (TS28, immunohistochemistry) PMID:23769843
- Gja1 (gap junction protein, alpha 1): (TS28, immunohistochemistry) PMID:10381888
- Gjc1 (gap junction protein, gamma 1): (TS28, immunohistochemistry) PMID:10381888
- Hectd1 (HECT domain E3 ubiquitin protein ligase 1): (TS28, knock-in reporter) PMID:31301385
- Igf2bp1 (insulin-like growth factor 2 mRNA binding protein 1): (TS28, immunohistochemistry) PMID:16049158
- Igf2bp2 (insulin-like growth factor 2 mRNA binding protein 2): (TS28, immunohistochemistry) PMID:16049158
- Igf2bp3 (insulin-like growth factor 2 mRNA binding protein 3): (TS28, immunohistochemistry) PMID:16049158
- Ipo5 (importin 5): (TS28, immunohistochemistry) PMID:26399853
- Kpna2 (karyopherin subunit alpha 2): (TS28, immunohistochemistry) PMID:26399853
- Kpna3 (karyopherin subunit alpha 3): (TS28, immunohistochemistry) PMID:26399853
- Kpnb1 (karyopherin subunit beta 1): (TS28, immunohistochemistry) PMID:26399853
- Lhfpl2 (lipoma HMGIC fusion partner-like 2): (TS28, RNA in situ) PMID:26964900
- Mamld1 (mastermind-like domain containing 1): (TS28, RNA in situ) PMID:17086185
- Nlrp2 (NLR family, pyrin domain containing 2): (TS28, immunohistochemistry) PMID:22295082
- Nr0b1 (nuclear receptor subfamily 0, group B, member 1): (TS28, RNA in situ) PMID:9121493
- Plag1 (pleiomorphic adenoma gene 1): (TS28, RNA in situ) PMID:15606491
- Slc19a1 (solute carrier family 19 (folate transporter), member 1): (TS28, western) PMID:27122634
- Slitrk1 (SLIT and NTRK-like family, member 1): (TS28, RNA in situ) PMID:22844512
- Smarca1 (SNF2 related chromatin remodeling ATPase 1): (TS28, RNA in situ) PMID:11359880
- Smarca5 (SNF2 related chromatin remodeling ATPase 5): (TS28, RNA in situ) PMID:11359880
- Sparc (secreted acidic cysteine rich glycoprotein): (TS28, RNA in situ) PMID:2440898
- Stk35 (serine/threonine kinase 35): (TS28, RNA in situ) PMID:29970477
- Stk35os1 (serine/threonine kinase 35, opposite strand 1): (TS28, RNA in situ) PMID:29970477
- Tbp (TATA box binding protein): (TS28, immunohistochemistry) PMID:17641088
- Tgfbr3 (transforming growth factor, beta receptor III): (TS28, immunohistochemistry) PMID:18236212
- Vcp (valosin containing protein): (TS28, immunohistochemistry) PMID:30476006
- Wsb2 (WD repeat and SOCS box-containing 2): (TS28, RNA in situ) PMID:17504919
- Wt1 (WT1 transcription factor): (TS27, immunohistochemistry) PMID:23769843
- Wwtr1 (WW domain containing transcription regulator 1): (TS27, immunohistochemistry) PMID:33351795
- Xpo1 (exportin 1): (TS28, immunohistochemistry) PMID:26399853
- Yap1 (yes-associated protein 1): (TS28, immunohistochemistry) PMID:26985001

Further genes annotated to more specific terms (33):
- Amfr (autocrine motility factor receptor)
- Arid3a (AT-rich interaction domain 3A)
- Aspm (abnormal spindle microtubule assembly)
- B4galt2 (UDP-Gal:betaGlcNAc beta 1,4- galactosyltransferase, polypeptide 2)
- Bbs7 (Bardet-Biedl syndrome 7)
- Camta1 (calmodulin binding transcription activator 1)
- Casp3 (caspase 3)
- Col6a1 (collagen, type VI, alpha 1)
- Cpt1b (carnitine palmitoyltransferase 1b, muscle)
- Cyp19a1 (cytochrome P450, family 19, subfamily a, polypeptide 1)
- Cyp51 (cytochrome P450, family 51)
- Dcaf12l1 (DDB1 and CUL4 associated factor 12-like 1)
- Elavl2 (ELAV like RNA binding protein 2)
- Figla (folliculogenesis specific basic helix-loop-helix)
- Foxl2os (forkhead box L2, opposite strand)
- Hoxd1 (homeobox D1)
- Hsd17b1 (hydroxysteroid (17-beta) dehydrogenase 1)
- Hsd3b1 (hydroxy-delta-5-steroid dehydrogenase, 3 beta- and steroid delta-isomerase 1)
- Ihh (Indian hedgehog)
- Lama1 (laminin, alpha 1)
- Lbx2 (ladybird homeobox 2)
- Lrrc17 (leucine rich repeat containing 17)
- Nlrp9b (NLR family, pyrin domain containing 9B)
- Npm3 (nucleoplasmin 3)
- Nr5a1 (nuclear receptor subfamily 5, group A, member 1)
- Nr5a2 (nuclear receptor subfamily 5, group A, member 2)
- Pcsk6 (proprotein convertase subtilisin/kexin type 6)
- Pdcd10 (programmed cell death 10)
- Rab23 (RAB23, member RAS oncogene family)
- Tnc (tenascin C)
- Unc5c (unc-5 netrin receptor C)
- Usp9x (ubiquitin specific peptidase 9, X chromosome)
- Zfp69 (zinc finger protein 69)

Structure: ovary follicle cell
Identifier: EMAPA:36474
Parent terms: part of ovary follicle
Child terms with annotated genes: follicle cell of primary follicle (27); follicle cell of secondary follicle (31); follicle cell of tertiary follicle (20); follicle cell of primordial follicle (14); follicle cell of antral follicle (18)
